S-adenosylmethionine biosynthetic process
Drosophila melanogaster, Gene Ontology annotations

The chemical reactions and pathways resulting in the formation of S-adenosylmethionine, S-(5'-adenosyl)-L-methionine, an important intermediate in one-carbon metabolism.

Identifier: GO:0006556
Synonyms: S-adenosyl methionine biosynthesis; S-adenosyl methionine biosynthetic process; S-adenosylmethionine anabolism; S-adenosylmethionine biosynthesis; S-adenosylmethionine formation; S-adenosylmethionine synthesis
Parent terms: is a sulfur compound biosynthetic process; is a S-adenosylmethionine metabolic process
Aspect: biological process
Evidence codes: IBA biological aspect of ancestor; IEA electronic annotation; IMP mutant phenotype

Genes annotated directly (1):
- Sam-S (S-adenosylmethionine Synthetase): involved in, IMP PMID:8725236; IEA; IBA
